microRNA set: ossification involved in bone maturation
Species: Homo sapiens
Database: miEAA, miRPathDB GO Biological process mature

microRNAs (2):
- hsa-miR-214-3p
- hsa-miR-300
